MP0002089 abnormal postnatal growth/wei
Mus musculus, Enrichr library MGI Mammalian Phenotype Level 3

Set type: genes associated with a phenotype

Genes (2449):
Cfbw1, Nrp2, Cadps2, Cisd2, NAD, Fut8, Tnfrsf11b, Isl2, Sec24b, Tcf12, Ahsg, Egq1, Vamp8, Traf2, SZT1, Wnt3a, Capn7, Mohg6, H1f2, Gk, Slc18a2, Hoxc8, Snap25, CRF6, Stard4,
Slc2a2, Pank2, Zfp36l2, HLB52, Cldn1, Rlf, Hdac4, M1665ASR, Atg5, Kif3a, Mrtfa, M6.9.5DJBA, Celf1, Bnip3l, Bfq1, Slc30a4, Luzp1, DFB, Fyn, Kcnn2, Brd2, Tbx10, Apoc3, Peg3, Csf1r,
L11JUS55, Wwtr1, Yap1, Ptf1a, Nbn, E2f1, Mskt5, Nrxn2, Stam, Dio2, Gad1, Nuak1, W10q10, Parl, Bmd1c, Wt10q3, Aifm1, Agrn, Hras, Spp1, Angptl2, W3q3, Zdhhc13, Lgaq4, Nidd1,
Sftpc, Prlhr, Fgfr3, Neurog2, Per2, GRO73, Ocln, Hoxd4, Pi4k2a, Pou4f3, Htr4, Basp1, NUR63, Bw18, Man2a1, Musk, Dnajc5, Csnk2b, Apc, Otx1, Hrh3, Spg7, Grb14, Slc26a2, Apoe,
Mohg1, Ndfip1, Igf1r, Ing1, Gsx1, Cdc25a, FIT5, Dlk1, Mgat2, Mogat2, Slc19a1, Ostm1, M2195ASR, Npbwr1, Mc4r, Cdt1, Mapk8ip2, Gdf15, STRX2, W10q1, Meox2, Agtr1b, Psme3, Kcnj10, Spta1, Bmd16,
Kiss1r, Prokr2, Nme1, Mapk8ip1, Dsc1, Rcan1, Krt4, Drosha, Pttg1, Obwq2, Gja8, Wnt2, Adrb3, Lgaq1, Arsb, Bdln3, Hoxd13, Nlgn1, Bw16, Krt6a, Smad7, Bwq4, Mtgq1, Aqp7, Bwtq10, Cd44,
BLB2, Dll1, Eya3, Bwnd5wk3, Liph, Ate1, Lmx1a, Bmd8, Areg, Nfe2l2, Bicc1, Col17a1, C1galt1c1, Spag6, Meox1, Pzp2, pma, W6q10, Ltbr, HLB163, L15R9, Flna, Gng3, Ext1, Hmx1,
Apobec2, Bw8q1, Pknox1, Lasp1, Kit, RGSC597, Hoxb4, Gnf1, Cara3, Irx5, Pdpk1, cla, Ccdc88a, Flg, Fgfr1, Dlx5, Dedd, Bmp4, stb, Ap3d1, Nos2, Numb, Pcsk5, Reln, Evx2, mt-Co1,
Cideb, Fcer1g, Onecut1, W10q8, Lgq1, Apoa2, Gnptab, Tcirg1, Wg2b, Tpst2, Slc6a3, Naglu, Ptprd, Bw17, Cyp24a1, Tardbp, Cdc7, GRO22, Aibl, Sic, Myof, GRO84, uns, Dse, Foxb1,
Rock2, Nlk, Etv6, GRO65, Rara, Col4a1, Pfn1, Xrcc5, Lactb2, GRO32, Braf, Nuak2, Lbm15, Rarg, Ubr2, Pbwg21, Nhlh2, Ubr1, Sema3a, Adora2a, nv, Tfr2, Ercc6, Plec, Moo1,
Tarbp2, GRO6, Slit3, Id2, Adcy8, Txndc2, Ryr2, Sox10, Sha, Mnt, Abl2, Ren1, Gna11, Slc14a1, Slc6a2, Sgcg, Sirt1, Bsg, Neurod2, Il10rb, Dyrk1a, Pkhd1, GRO88, Rpl29, C10bw6,
Scd2, Fbln1, Ffar3, Col4a4, GRO71, Npy4r, Srd5a3, Pbwg14, tip, Bcl6, Anxa7, Hip1, Snai2, Tnfaip8l2, Gulo, Csnk2a1, BPCK, Gsk3a, Fanca, Ovol1, Phc1, Abcc9, Serpini2, Hoxc13, Cybb,
Gja1, Ttn, Vamp1, Trp53bp1, awg, Grm8, GRO78, Tlr5, Vldlr, Wt6q2, Kcnq3, Sqstm1, Vdr, Ihh, Ppard, Scnn1g, Park7, Runx2, Jsr, Bdnf, Cd19, Lbm2, PLBCQ1, Ucp1, Magoh,
Nkd1, Atn1, Myh11, Noct, Nr1i3, Hint1, Als2, Bw4, Prcp, Tpp2, Pdk1, Rorb, Scn3a, Bpnt2, Trp53bp2, H2ax, Qbis1, Bambi, Nphs2, Pax8, GRO82, Bcr, Cnpy3, Itgav, Lamc1,
Myo5a, Bwnd2wk2, Thbs3, Lama4, Adrb1, Lrp8, Aebp1, Feml2, Abl1, Enah, Adamts1, Kat6b, Arid5b, Trp53, Akp3, Scd1, Tgfb2, HLB197, Pdss2, Bcl2l11, Masp1, Ckb, Alkbh1, Bmper, Hnf1b,
Smn1, Mdc1, Lrp6, Ercc3, Scn2a, Kcnq1ot1, Msi2, Clic4, Angptl3, Xirp1, PLBCQ6, Slc45a2, Lgq3, Prkg2, Lum, Dagla, Mskt6, Klf3, kkt, Scarb2, Rps6kb1, Hrc, Dob7, Smarca2, Glis3,
Ddi2, Pdgfra, Rln1, Stc1, Ptk7, Pbwg7, Ibsp, Gabrb3, Lmna, Ercc2, Tmie, REPRO15, Dbsty1, Mgat4a, Hsd17b4, Thrb, Slc11a2, Sp4, Slc12a7, Sox11, Ptger1, Notch1, Phb2, Grwtj1, Bw8q2,
Adk, Bsx, GRO21, Zfp950, Cerk, Dbh, SKP, Arhgap1, Bwq7, Creb3l2, Bw5, Kcna2, Dbsq2, Diaph1, Nsdhl, Prdx3, Acan, Jag1, Cnr1, GRO87, Ntrk3, Gfus, Zic1, Dnah5, Lims1,
Pde3b, Kl, Fxyd4, Hdac6, G6pc3, RGSC967, Tbx6, Khdrbs1, Mohg8, Atmin, Slc37a4, Fabp5, Lyz2, W6q3, Xdh, Mitf, Col2a1, Mafg, Hsf1, Kat6a, Hoxa5, Acss1, Slc25a12, NMF110, Gpr132,
Pofut1, Pclo, Ncoa3, Frem1, Zic4, Myo15a, BDD, Sgpl1, Egrm2, HLB230, Slc17a5, Ccnb2, Fgfr4, Egq8, Aspa, Abcc4, GRO68, Pten, Mterf2, Lgr4, Rdh1, Rasgrf1, Myo7a, Keap1, GRO20,
Runx1t1, Maml1, Taf4, Nr3c2, Pdx1, Spry2, Rec8, Syne1, Slc26a3, Camkk2, Gfi1, Prkch, Scp2, Hmox1, Agtpbp1, Il5, Cux1, Crtc1, Ptprv, PCDHA, Lepr, GRO83, Pkd1, Mbtps1, Hoxa3,
Fus, Tyrp1, GRO28, Foxg1, Hoxb1, Dsg4, Mboat4, Pdgfb, Ctnna2, GRO57, Grik2, Poc1a, Nidd2k, Nckap1l, BGBY, Dmd, Tns3, Cd2ap, Cdx2, Prkaa1, Npb, Wrn, Mark2, Pah, Ethe1,
Ip6k1, Klf5, Rhob, Aqp5, Gstp1, Mmp14, Slc22a5, W3q10, Lama5, Dlx1, Bdln1, Sox5, W3q5, Cftr, NMF347, Cacna1g, Cpb2, Nlgn3, Ccn3, Fosl2, LRM2, Socs2, Gpr85, Nfat5, Nox3,
Ca2, Pafah1b1, Cst6, Upk2, Acp2, Pfdn1, Pnrc2, Snca, Tenm4, Npc1, Megf8, Pde6b, NMF148, Crhbp, CRF7, Phex, Gata2, Otp, Prrx1, Scnm1, Suv39h1, Bwnd5wk7, HLB80, Acvr2a, Aqp3,
hpc, Hdc, Stc2, Capn5, Lef1, Pex2, Kitl, Gstp2, Ehhadh, Stat5b, Vdac1, Pck1, Trpv2, Slc1a2, Drd1, Fez1, Nkx2-2, Pdgfrb, Bdywt, Esr1, Dvl2, Pex13, Bsbob2, Col1a2, Etv5,
OBRQ13, Cbfa2t2, Ikbke, Pthlh, NUR31, Rfx6, Ptgs2, Trpc1, Mthfr, Cyp26a1, Csnk1d, Chga, Zc3h4, trm, Cfbw4, Egq2, H1f0, Cntn1, Cckbr, Slc34a1, OBRQ14, Mapk13, FIT4, Htr1b, SKC18,
MCHM1, Map2k1, G6pc1, Hspa4l, Dnah11, Ptpn22, Rela, Acox1, Sost, Brd4, Tmprss6, Ckm, Satb1, Gdf11, H19, Bbs4, Ercc1, Atp7b, Shh, Slc9a1, Bmi1, Igf2bp1, Pbwg1, Mcm2, Bmd5,
Slc27a4, Iac, Cbfb, Man2b1, Myc, W3q13, W10q11, Loricrin, Hadhb, Twist2, Cfbw2, Tusc2, Qbis2, Tabw2, Stx1a, GRO94, Lpin1, W6q1, Nsd2, Sharpin, Nectin1, Mtrr, Pik3cg, Fancd2, Gfra2,
Hic1, Slc4a1, Ppargc1a, Chst11, Nipbl, Stard13, Il4ra, Slc29a1, Tkt, Bwq2, Dio1, Tlx2, Pou3f1, Inha, Jak1, Prkab1, Polr2a, GRO54, Dock7, Mesp1, Psmg1, Pbwg3, Pyy, DWT, Cd81,
TWIT, Lgq6, Slc20a1, Itga11, Tbx15, Dag1, Plppr4, Hnf4g, Inpp5d, Pbwg9, Gpx4, Nkx3-2, Prx, Lig4, Lin7c, Mug1, Fgf8, Hspg2, GRO14, SNOL, Skl5, W6q15, Ptpn3, Drgx, Hapln1,
Plcd1, Ngf, Ddx17, LRM1, Chrd, Clip2, Mylpf, PLBCQ8, Acta1, Ldb3, Atxn2, Mtbcq1, Nil, Mapk1, Irs4, Minute, Fabp4, Tuba1a, Obwq5, Dlx3, Nidd5, Bcam, Amhr2, Kdm5a, Lgaq3,
Prodh, Hdac5, M6.5.3DJBA, Gimap5, Nphp3, Ncoa1, Pa2g4, Ptpn9, Agtr1a, Tph2, Mta2, Tph1, Lgi1, Thra, Alm, Smad3, Atf4, CRF16, Ptpra, E2f3, Ctsk, Krt25, Bloc1s6, Cnga2, Gcgr,
Ins2, Sox18, Npc1l1, Ppp1r13l, Chuk, Traf4, Cara2, Gaa, Pbwg4, Erbb3, W10q13, Lbm4, Entpd5, Pemt, Cry1, Gad2, Ptk2, Cdkn2c, Fmod, Acacb, St13, Rpl24, Bdlnq7, MITY, Scnn1b,
GRO24, Raf1, BALN5, Wnt5a, Il2rb, Angptl6, E2f7, Prkaca, Rere, Sirpa, Col4a3, GRO17, CRF19, Nrdc, Pts, Gli2, Nos1, Oca2, Ctsa, Rptor, Eef1a2, Nr3c1, Ntrk2, NUR22, Fshr,
Atp8b1, Akr1b1, GRO58, Btc, Efnb2, Hdac2, Edaradd, GPG2, Dnm3os, TMGC28, Prom1, Zfp385a, Hbb-b1, Nfkb1, ocd, Rbl1, Ppara, Hoxb8, Ripply2, Agt, Hnf4a, GRO70, Plcb4, Lgq2, VOS,
W3q8, Cx3cr1, Galnt3, Nr2e1, SEVR, Grid2, Ube2a, Lbm10, GPG4, Lefty2, Ppp1r9b, Npr2, Duox2, Cdk6, SKA4, Fasn, Fas, Trim32, Gpr39, Tbs1, W6q2, Slitrk1, Rev1, W3q7, Dbf, Kcnab2,
Bmal1, Pou2af1, Chd2, Pth1r, Isl1, Tgfbi, Trpc3, alp, Corin, NUR6, Arid4a, Bw15, Ppib, Lfng, Bmp5, Bwq3, Hrh1, Pura, Uchl3, Mskt7, Cyp1a1, Lbm7, Npas3, W10q16, Bwtq12,
Nr4a1, Tbc1d1, Foxk1, Ghrhr, Sv2a, Gpc3, Zic5, Qbis4, Cntnap1, Obwq1, Phyh, RGSC654, Eed, Slc7a1, Cdc73, W10q3, Cask, Rab3a, Arhgap5, Hmx3, Sulf2, Rad50, Adip5, Fgfr2, Col3a1,
Picalm, Gpi1, Synj1, Mark3, Slc7a7, HBB-AR, Hba-x, Tcof1, B3gnt5, Nod2, Nup214, Gy, Itsn1, Inpp5e, Slc17a6, Kat2a, Psmd4, Scn4a, Hoxc9, Smtn, Gli1, Csf2, PLBCQ3, Mkks, Cd151,
Pnpla8, Pitpna, NUR61, Fads2, Aplp2, Top2b, Nidd6, gnd, Timp3, Itprid2, Trpv6, Npy1r, Nrg1, Anxa2, Mtf2, Xrcc6, Pias1, W3q11, GRO76, Htra2, Sod2, Nidds, Tfap2c, Tia1, Bckdk,
Otx2, Ripk1, Phox2a, GRO29, Tomt, GRO50, Foxp2, Gigyf2, Acadvl, Gstz1, HLB147, CRF1, Chrna3, Cald1, Foxl2, Itpkb, Sox8, Tbx3, Camk4, Bdln5, Sim1, Dmbx1, Nf2, Prkcq, Foxc2,
W3q2, Mpv17, Twsg1, Tle5, Erbb2, Hoxa13, Elf3, Brca1, Gria3, Chrnb2, PLBCQ4, Plg, Pkd2, Dpp4, Mtbcq6, Vgf, Supv3l1, Bwnd3wk1, Ccnd1, Cenpb, Cara1, Baz1b, W6q13, Lgi4, Slc35d1,
Gnal, Pax7, Aire, Gdf5, Dbm1, Atp12a, Ptprc, Uncx, GRO92, Mib1, Nrp1, Ebf2, Gabra1, Fitm2, Tfam, Grb10, Hdac3, W3q4, Pbwg19, Tacc3, Mtbcq5, HLB181, Ifrd1, Cox10, NMF65,
Ltbp3, Flt3, GRO59, Wt10q2, Ttc7, Slc6a6, Asxl2, Fecq4, Arl3, Pmch, Aff2, Chrm4, GRO63, Spi1, Egaq2, GRO69, Lbm9, Tnfrsf11a, Ighmbp2, Scyl1, Ifng, Chrm2, Mcm4, Cbs, Ddr2,
Herc1, Casp9, Scg5, Cfmq3, Nedd4, Stub1, Dnajc3, Calr, Socs3, Hfe, Pex7, GRO33, Sh3kbp1, NMF15, Lgq5, Cdc42, Hprt1, GRO46, Pbwg1.2, Cpox, GRO93, Tfap2b, Clcn7, Runx3, Ggt1,
Tbx20, Ppm1d, Klk4, Sst, Prkar1a, Rps6ka3, Epn1, Lig1, Mstn, Clps, Tal2, Usp14, Xpa, Irs1, Whrn, Mfn2, Mapk7, Fign, Cacna1b, Igh-J, Enpp1, HLB124, Atp8a2, Lif, Lifr, Bwefm,
Rgs5, Crk, Lgaq5, Hhat, Qbis3, Cycs, Lgr5, Wta3, Gamt, GRO38, L11JUS52, Lamb2, Fob3a, Tnfsf11, B3galt2, Myf5, Gpam, Traf6, Kmt2a, Map1b, Adra1b, TMGC33, Ahi1, Lpar1, Actc1,
Rgs10, Fbxo11, Bodw3, Wwox, Itga7, Cfbw5, Pcdh10, Nos3, Cth, Pgf, Six1, Slc4a2, Twist1, Gusb, Timp1, Nfia, GRO48, Srf, Mcoln3, Ikzf2, Itga9, Ppp1r3a, dds, Kif5a, Atrn,
Sh2b1, Gdf6, GRO49, Mgrn1, W6q4, Igf2, Pbwg22, Cyp11a1, Pax4, Araf, Mbsyd, Sytl4, Slc27a5, Tbs2, Col10a1, Slc7a10, GRO79, GRO90, Tgm1, Tsn, Atp1a3, Apex2, Slc51a, Ptrh2, Kcnk5,
Aaas, Colq, Fech, Emx1, Bclaf1, Rictor, Carp2, Obq16, Vangl2, Slc39a13, Mfsd12, Pbx1, Tax1bp1, GRO26, Pbwg18, Terc, Zc3h12a, Ca14, Nidd3, Ctsc, Col13a1, Itgb1, W6q6, Obsty3, Flcn,
Xirp2, Sp6, Fbxl20, W10q12, Cdsn, Cnp, Nppc, W10q14, Mohg4, Mpzl3, Il36rn, Aqp1, W10q9, W10q4, Fkbp1a, W6q7, Zmpste24, Helt, Rasd2, Prkar2b, Aqp2, Bw19, Rbp1, Adip1, Brca2, Recql4,
Il15, rmy, GRO41, Pip4k2b, Mtbcq8, Gnas, Bub1b, HLB349A, Ep300, Lrp4, Hmga1, Spred1, Pea15a, Ubr3, Pde10a, Lbr, Prkcd, Mc3r, Pax9, Lamp2, Bdw1, Atcay, Map2, Skil, Sec61a1,
Epha1, Pex11b, Il10, Aff1, HLB199, Ptpn6, Serp1, Hes7, Wt10q1, Aprt, Zfp423, hubb, Pnliprp2, Trp63, FPW, Col5a2, pdw, Gipc1, Kmt2c, Scrib, Notch3, Pask, Ffar2, Alx1, Klb,
Cldn7, Dlg4, GRO86, Grik1, W3q12, Pomc, NMF118, Htr2b, Ccl2, Cacna1s, Foxq1, Kif26a, Pcsk6, Neu1, Ctnnb1, HLB550, Egq11, Sirt6, Mterf3, Cartpt, Mllt3, HLB132, Inppl1, Bglq5, W10q15,
Mmp7, Col11a2, Eif6, Oxtr, Pink1, Dnm1l, Gpr50, Adcy3, Socs1, Spred2, Inhba, Stat3, Nck1, Bmpr1a, Smpd1, Avpr2, Map2k4, Bcl2, CRF26, B9d2, Pcsk1n, Slc10a2, GRO47, Glrb, Egaq4,
Dbnl, Eif4ebp1, C10bw2, Rab6b, Drd3, Col1a1, Fgf9, Marcks, Prkce, Ins1, Siah1a, Egq9, Gpx1, Plscr3, Gli3, Lrp5, Nfatc2, Bwem2, Bwtq8, Myf6, BALN4, Casr, Cavin1, Ikbkg, Plk2,
Ss18l1, Sypl2, HLB81, Glul, Mecp2, Evc, Cav1, Nkx1-1, Npas1, F11EX, Ncoa2, Creb3l1, CBLL, Egln1, Gucy1b1, Mcoln1, Sema3f, Matn3, Terf1, Prkdc, Dab1, Ltn1, Chd7, Aldh1a2, Parp1,
Gdf1, Dnajc6, mea, St14, Efnb1, Zfp384, Igfbp3, Moo2, Hmga2, Mohg5, Il2ra, Prep, Fkbp4, GRO34, Prex1, Rrm2b, Herc2, Bbc3, W3q14, Psmc1, Zeb1, NMF391, Aldh5a1, Cdk5rap2, MIR17-92,
Dok1, Lama2, Irs2, Rpl38, Polg, Egr1, Dlg5, Wt3q3, ANRG2, Obq3, Carp1, Bax, Carp3, Lmo7, Lbm5, SSL, Ndc1, Gne, SIMS, Foxh1, Zbtb20, Cks1b, Ewsr1, Cfc1, Cebpa,
Fbxw8, Adcyap1, Clock, Hmgb1, Smad5, Opa1, Kcnc1, Ppp3ca, Neurl2, Slc6a1, Foxj1, Adipor1, Dicer1, Papss2, Cxcr2, Bglq9, Rhbdf2, Snord116, Ehmt1, W6q11, Ano1, Jph3, Cdkn1a, Foxa1, Hoxa10,
Bw14, Scgb1a1, Tacr3, Wdr1, Mthfd1, Rhcg, Hbegf, Crebbp, Cyp27b1, Fxn, Cpe, Dst, Immp2l, Tyro3, GRO45, Bbs1, Rigs1, W6q8, W3q1, Capn3, Agtr2, Diablo, Bw13, B4galt1, Zfx,
HLB131, Abca2, Ncor2, Arhgap35, Ntsr1, Dio3, GRO25, Mapt, Atp2a2, Rsph1, St8sia2, Prnp, Snrpn, Dnmt3a, Mdm2, Wg2a, Bace1, Hamp, Thoc1, Hif1an, Adh1, Egr2, Ptpn11, Wta1, Kcnj6,
Rock1, Bmp1, Mks1, Dkk2, Cited2, Mob1a, Sox3, Cdon, Wght1, Glra1, Gtf2ird1, Mylk, Stat5a, Stpy, Lipa, M12184ASR, Pbwg2, Large1, Naca, Rxra, Tub, Tcrb, Pparg, L11JUS16, Cacna1a,
Lbm8, Cacna1d, Slc12a2, Hmx2, Fezf2, Tcra, Igfbp4, Mtmr2, Gvhd3, Bdln4, Egq6, Gnb5, Golm1, Il6st, Afg3l2, Ddr1, Fbn1, TCNQ3, Plcb1, Gcg, Pitx3, Pcdh15, Mmut, W10q18, Bwnd2wk5,
Casp8, Insr, Gnpat, Cops5, Orai1, Foxl1, Abcg5, Magel2, OBRQ15, Canx, Lgq4, Slc2a4, B2m, Med1, W10q2, Atxn1, Crtap, Ndufs4, Unc79, Met, Myo6, Smad1, W10q7, Wt6q3, GRO55,
Dnaja1, Fbn2, Mesp2, Bub3, Hap1, Tcf3, In(15)4H, Eng, Casp3, Esx1, Gabbr1, BALN3, Gnao1, W3q15, Bmnx, RGSC1358, stm, Mest, Snx1, Pmp22, Pnpla6, Slc30a8, Tfpi, Egq7, Prkra,
Npy2r, GRO64, Nr0b2, Egq4, Stim2, n-TUtca2, Nrcam, Foxs1, Tfap2a, Aplp1, Cidec, Ankrd26, Spry4, Irak3, Selenop, Htr2c, Add1, Nab1, Grid1, Egfr, Safb, Blm, dmpy, Arpc3, Mc1r,
HLB44, CRF23, Scn1a, FRG, Surf1, Nkx2-3, Zfp148, Patz1, TMGC34, Bwtn1, Plxnd1, Mgat1, Hoxa2, W6q14, Tpmt, Smarcad1, W6q9, Dsg3, Strbp, Sftpd, Poll, L11JUS54, Eif2ak4, Shisa2, Ccr10,
Wta2, Fgf21, Ppp1r13b, Nfe2, Pik3cb, Pbwg16, seb, Hhip, Arcn1, GRO81, mn, Gba1, W3q6, Bdmsq, Map3k4, Cpt1c, Prkaa2, Drd2, Cd74, Kcna3, Bwtq11, Gabbr2, Fzd4, Foxn1, Pappa,
Dlst, Hs6st1, Krt8, Fli1, Aff4, Bhlhe22, Prox1, Il22, Fzd5, Ampd2, Foxp3, CRF17, Ntrk1, D17Aus9, Socs6, Serpine1, Ryk, Adam17, Sdc3, Slc26a5, Sgcb, Abca1, Ccn2, Fgf18, Ptprs,
Pfn2, Traf3, Plat, Ppp1r3b, Spink1, Ube3a, Hexa, GRO7, Oprm1, GRO72, Sptbn4, Bcl2l1, M2.8.6DJBA, Ereg, Ppm1l, Bglu3, Cacna1e, AI848100, Esr2, Npy5r, Pbwg1.3, Idc, Zic3, Mdfi, Aip,
Rap1b, Cfmq2, Pdyn, GPG1, Dhcr24, Csgalnact1, Galc, GRO61, Pou2f1, Mtbcq2, Rab8a, Nr4a2, Mohg7, Nlrp3, Dync1h1, Blmh, Msx1, Clcn1, Ntan1, Gdf3, Ctsd, Mep1b, GRO60, Kirrel1, Atp2b2,
Sh3pxd2b, Cdkn2a, Tpst1, Slc17a7, Mocs1, GRO77, Klc1, Ptpn13, Mohg3, Selp, Sephs1, Ryr1, Ift88, Bodwt2, Cby1, Celf4, Rgs4, Pank1, Mmp9, Ppp3r1, Crkl, Sox2, Psap, Bco1, Zfand5,
Vti1b, Gjb2, Cyp11b2, HLB228, Stk11, GRO27, C3ar1, Nup133, Bglq8, Bmd1a, Lta, Fkbp8, W6q12, Cngb1, Bw10, Adarb1, Ehd1, Nr1h4, GRO89, Sptb, Slc31a1, Paip2, Prkn, Hnrnpd, Cdk4,
Ank1, Rarb, Grhl1, Barhl2, Hsd17b2, Slc6a5, Nfkbia, Ophn1, VSS, RGSC1361, Neurod1, Bgeq1, Terf2ip, Alx4, Mycn, Neil1, Hcrt, Nrip1, Hnf1a, Lefty1, Gpsm1, Dusp6, Trip13, Ahr, Tasp1,
exf, GRO53, Stzid, CRF2, Fcgr2b, Lsamp, Gria1, Nfkb2, Fkrp, Mskt3, Cyp7a1, Mchr1, Acvr2b, Cntf, Syt2, Dnmt3b, Rfx3, P3h1, Sumf1, Trpv1, Egq10, Lats1, W10q5, Alx3, Vipr2,
Myh4, Itgb1bp1, Rai1, Krt6b, Syngap1, Lhcgr, Chrne, Tnf, Foxf2, Htr6, Gata3, Ldha, Bwnd4wk4, Mafa, Sp3, W10q17, GSFWBS1, Dcx, Tk2, GRO80, Dgat2, Cga, Star, Fabp2, Gnaz,
Dll3, Tks, Akt2, Cxcl2, Tial1, Obq19, Ephx1, Ret, GRO31, Nmur2, Gria2, Tshr, Dnase2a, Efemp1, Slc12a5, Slc35c1, Nr1d1, Bag3, Hk1, Fntb, Gnai2, Bhlha15, Plin1, Pbwg20, Per1,
Dffb, Cdkn1c, Eif3c, Bcat2, 4930453N24Rik, Grin1, Sox6, Unc5c, Vamp2, Il18, Nav2, Mtbcq3, Cfbw3, Tpo, Wta4, Pdgfa, Myoz1, Ids, L4JUS31, Zfp640, Casq1, Dand5, Bodwt1, Gjb1, Mgp,
Lama3, Cacng2, Col19a1, Il1rn, GRO74, Dlg1, Wt3q2, Mmp2, Rif1, Sfn, Ptpn2, Trh, Lmf1, Akap6, Plagl2, Atp7a, Plekha1, REPRO10, mneu, Cltrn, Htt, Scn8a, SRT, W10q6, Ddo,
Ppargc1b, Tgif1, Glg1, Egaq1, Gck, Bwem1, Ets1, Atf2, Kmt2e, Ccr2, Fob3b1, Mybl1, Klf6, GRO43, W3q17, Imebt2, Sox9, W3q16, Esam, Apba1, Prlr, Apbb1, Bmp7, Etv1, Slc2a9,
Pkp3, Foxa2, Nfix, Mmp19, Pcmt1, Psen1, Fzd2, Bbs2, Lin9, Sele, Nr5a1, Adrb2, Pbwg1.1, Dym, Ldlr, CLS, Hey2, Cys1, GRO62, Lhx8, Src, PLBCQ9, Feml3, Tnfaip3, Trps1,
Dlx2, Pdha1, Trp53inp1, Glce, Comp, crsp, Slc3a1, Chrm3, Neb, Hydin, Obsty1, TDNQ1, Bdln6, Pbwg5, Bgn, Chn1, Cckar, Fgf23, Hoxb2, Ap1g1, Fto, Npc2, Pcsk1, GRO40, Actg1,
Egq5, L1cam, Stambp, Gnrh1, Rpgrip1l, Skp2, Mtgq5, Id4, Hoxa9, Ddb2, Grin3b, L11JUS56, Meg3, Hells, Ror2, Rora, Shc1, Pitx2, Ncor1, Fosb, Bglq7, Piga, Ednrb, Zfp36, Spen, Pbwg15,
Slc39a4, Atox1, Bw7, Elavl1, Tdmq1, Slc30a5, Ilk, Hcn2, Kcnma1, Gpd2, GRO37, TIMO, GRO85, Abcb11, Pnlip, T2dm2sa, Ache, W3q9, Adbg1, Arx, Pot1b, Npepps, NUR30, Usf2, Mtbcq4,
Ehmt2, Cryab, Actn4, Cyp19a1, Fes, Mir140, Pik3ca, Myd88, Fmr1, Sox13, Slc4a10, Mmp16, Sulf1, Slc6a9, Htr3a, Trim55, GRO91, P2rx7, Airn, GRO52, Jund, Pde4d, Ercc8, Cyld, Wdtc1,
NUR53, Pax5, Slc4a4, Ankrd11, Alpl, Pbwg6, GRO66, Tfcp2l1, Ass1, Pomgnt1, Lclat1, Lbm1, Krt10, Myog, Obwq4, Pcgf2, CRF10, Rag2, Umod, M6.11.6DJBA, Axin1, Tnks2, Socs7, Esrra, Ercc4,
Cacna2d2, Ngfr, Egq12, Itpr1, Prdm16, Clcn3, Phip, Gap43, Itpk1, Bmd1b, Atg7, Mtm1, Fgfrl1, Eif2ak3, Gnrhr, Lgaq2, Sstr5, Mtor, Igfals, Bwtq9, GRO30, Rigi, CRF3, Brs3, Hoxc10,
Lep, Hk2, Ntf3, C10bw4, M12137ASR, Rce1, Plcg1, GRO67, Kcna1, Ikzf1, Idua, Ghsr, GRO44, Prop1, Ctsf, Stim1, Cdk2, Invs, Lbm3, Inpp4a, Cdkn1b, Wt6q1, Flrt3, Bcl2l2, Lgmn,
W6q16, M10.6.6DJBA, Sgk1, Slc32a1, Pou1f1, Sgk3, Pla2g4a, Mskt1, Pbwg17, Nek1, Map3k7, Apba2, Vac14, Mobq6, GRO56, Kmt5b, Fxr1, Neurog3, GRO75, Elovl4, Atm, Hspb2, PGTR, HLB125, Adipoq,
DDE, Obwq3, Bsbob, Abcg1, Ramp3, Mskt2, Pax6, Notch2, hy2, Mtgq3, Stk36, GRO42, Dmtf1, Gnasas1, Rnf8, Cntnap2, Slc13a1, Dnm2, Cxcl14, Ctsl, Bwq6, Sv2b, Gars1, Plxna2, Nqo1,
Wt3q1, Wasf1, Bgeq2, Pla2g1b, Vangl1, Myl1, Mtgq2, Kras, H3f3a, Tlr4, Uchl1, H2-DMa, Ercc5, Ncf1, Fen1, Efna3, Lbm6, Trip11, Fnld, Prex2, Hgs, Gpr12, Fgf14, Gpbar1, Galp,
Hipk2, Aqp11, Hck, Tgfb1, Trat1, Adipor2, Slc30a7, Itpr2, Ptpn1, Prss8, M14104ASR, C10bw3, Ebf1, Cacna1h, Alms1, Scn1b, Bwnd4wk7, Pou3f2, Kdm3a, Dbsty3, Fermt1, Glb1, Pnpla2, Adcyap1r1, DIWG1,
Ppp3cb, Postn, Flvcr1, GRO39, Vax2, Grb2, Bwq5, Prkci, Amacr, GRO10, Pex5, Cfmq1, Cbx2, Egaq3, Tgfa, Ephb6, Ager, Egq3, Sat1, SNTHR2, gri, Plag1, Dgat1, Icam1, DEAR1,
Fig4, Vegfa, Ctnna1, Gper1, Aspm, Iapp, Mrs2, Myh10, Rorc, Cplx1, E2f4, Mohg2, HLB93, Slc5a3, Actb, CRF13, W6q5, Nr2c2, GRO35, Egrm1, Pax3, Icmt, Bmp6, Bmp2, Mmp13,
Trp73, cod, Flnb, GRO36, Pla2g6, Rims2, Plau, Bwnd2wk7, Nbea, NMF111, Inpp5k, BDWTQ, Neogq1, Nodal, Col7a1, PSRT, Dnmt1, Kcnq2, Ctbp1, Stat1, Eri1, Neurod4, W6q17, Hsd3b7, Pim1,
Tcf15, Mtgq4, Gan, PLBCQ7, Slc12a1, Relb, Aga, Csf1, Gprc6a, H2-Ab1, Adip6, Agrp, Cxcr4, Ctsb, Npr3, Och, Gfap, Eya4, Lipe, Vps54, Obq17, Mab21l2, Cd59a, Fzd9, Smpd3,
Nr2f2, Bodw1, mt-Rnr2, SBSE, Ugt8a, Ranbp2, Lpar4, Cel, Cacnb4, Cbl, Ptch1, Adam22, Git1, Akt1, Bad, Wfs1, Mcph1
